# Regulation of pyruvate dehydrogenase (PDH) complex

Organism: Rattus norvegicus
Source: Reactome, Enrichment Map gene sets
Note: members projected from human orthologs

Genes (16):
- Dlat (dihydrolipoamide S-acetyltransferase)
- Dld (dihydrolipoamide dehydrogenase)
- Gstz1 (glutathione S-transferase zeta 1)
- Pdha1 (pyruvate dehydrogenase E1 subunit alpha 1)
- Pdha1l1 (pyruvate dehydrogenase (lipoamide) alpha 1-like 1)
- Pdha2 (pyruvate dehydrogenase E1 subunit alpha 2)
- Pdhb (pyruvate dehydrogenase E1 subunit beta)
- Pdhx (pyruvate dehydrogenase complex, component X)
- Pdk1 (pyruvate dehydrogenase kinase 1)
- Pdk2 (pyruvate dehydrogenase kinase 2)
- Pdk3 (pyruvate dehydrogenase kinase 3)
- Pdk4 (pyruvate dehydrogenase kinase 4)
- Pdp1 (pyruvate dehydrogenase phosphatase catalytic subunit 1)
- Pdp2 (pyruvate dehydrogenase phosphatase catalytic subunit 2)
- Pdpr (pyruvate dehydrogenase phosphatase regulatory subunit)
- Sirt4 (sirtuin 4)

Identifier: 10185121
